# MTF1 (metal regulatory transcription factor 1)

Organism: Homo sapiens
Source: ChEA3 tissue library, innate immunity
Content: genes co-expressed with the factor in samples of this tissue

Co-expressed genes (300):
CD44 SUSD6 PLAGL2 ADGRE2 RHBDF2 PSTPIP2 FNDC3B HS3ST3B1 TRPA1 DRAM1 RFFL SIK3 GRAMD1A B4GALT1 CANT1 ZC3H12A ACSL1 SLC2A6 SLC9A8 IRAK2 TNIP1 SOD2 MCTP1 LIMK2 NFE2L2
RASGRP1 NAMPT PNRC1 AMPD3 TBC1D30 TNFAIP6 B4GALT5 ABI1 BTN2A1 PDE4DIP SAMTOR NFKB2 LYN PSEN1 ADORA2A ELOVL7 KLF9 AQP9 KYNU SGPP2 PPP1R18 DNAJB6 WTAP TLR2 UBE2Z
MLLT6 PIK3AP1 SIRPA TP53INP2 NBPF8 SLC39A8 LRP12 UXS1 TRAF3IP2 TNFAIP2 VPS37C GCH1 RELA ZSWIM4 LAMB3 SRC STOM CCM2L IL7R ABCC1 SBNO2 ATP13A3 N4BP1 DTX2 CASP4
SLC43A3 CHST2 GK PLAUR SLC11A2 GORAB ELK1 TBC1D9 PRPF3 ADGRE1 ZNFX1 SLC41A2 YRDC CLEC4E LILRB1 FMNL3 LILRB2 ICAM1 ACSL4 TMEM185B PRKCD TNIP3 HCK TNFAIP3 DOCK4
ARHGEF2 TRAF3 RHOU IL4R ATXN7L1 STAT4 TNFAIP8 HIVEP2 PTPN12 SQOR MXD1 DCP1A PPP3CC TBK1 CASP5 PLSCR1 NPTN IL1B ST3GAL1 DSE ARHGEF11 E2F3 PATL1 PFKFB3 KMO
CXCL8 BACH1 GPR84 DESI1 NR3C1 COXFA4L3 STK17A CD82 PTPN1 ACSL5 RNF19B RILPL2 BCL3 ADAMDEC1 GPR141 CXCL1 MSC CH17-472G23.4 SAV1 SLC36A4 G0S2 PTPRJ PSMA6 C1QTNF1 ELL2
VAV1 DENND5A MAMLD1 ANXA5 TANK NDST2 LRCH1 LILRB3 BCL6 KANK1 FKRP NECTIN2 FICD AC010980.2 GJB2 TICAM1 RAP2C RNF144B ANKLE2 LCP2 COQ10B RUNX1 USP12 CD48 IL15RA
GRINA LITAF PNPLA1 DDX60L STK26 PILRA GBP2 ARL8B TJAP1 WI2-1896O14.1 UBE2D1 GSAP CLEC4D USB1 ZNRF2 TRGV5 XXBAC-BPG541D20.6 ZDHHC5 FUT4 ARFGAP3 SLAMF7 HMGN2P46 MB21D2 RIN2 RAPGEF2
MET PPP1R11 LILRB4 ELL ARHGEF10L FCAR HIVEP1 SOCS3 PCNX1 FTH1 PLK3 ELMO2 NFKBIA SPATA2 DNAJB5 TMEM165 ELF4 ANPEP TMEM50A PTPN2 SPPL2A CEBPB RNF185 NINJ1 CD274
RIPK2 NSUN3 IFNAR1 OTUD4 CDC42EP2 NBN SLC43A2 OLR1 MEFV TNFRSF10A SMURF1 CFLAR SAMSN1 PNKD MED15 ZNF319 PTGER2 PIM3 TRAF1 EPG5 GS1-114I9.3 SLC31A2 HBP1 ABL2 IFNAR2
IPPK GTPBP2 AC013461.1 MOB3C EEF1AKMT3 PTGS2 NUMB EIF1B CDC42SE1 NFKB1 XXBAC-BCX360G3.2 XXBAC-BPG554J19.2 PPTC7 MMP14 TMEM106A TP53BP2 TRGV5P MGAM STX11 EHD1 NPLOC4 MAP1LC3A GPR137B XBP1 VRK2
SRGN RP11-153M7.1 NCR3LG1 RP11-8H2.1 IL1RN ADPGK PLGRKT TMEM214 NUP62 HIF1A ZNF267 PAPSS2 CXCL3 TLNRD1 KCNJ2 IER3 IKBKE TLR8 ITGAV ETS2 SLC25A28 BTG3 TOM1 IL10RA PML
